9001-31-4
Homo sapiens, DSigDB

Evidence: text mining of abstracts

Genes named with it (135):
- PLG (plasminogen): PMID 24261582, 21061472, 24613694, 21806028, 23123075, 22018738
- HP (haptoglobin): PMID 22870270, 21388634, 20430179, 20681277, 22836558
- FN1 (fibronectin 1): PMID 23300425, 20479522, 21923916, 23152142, 22395185, 25024548
- COX8C (cytochrome c oxidase subunit 8C): PMID 22132637, 20976270, 20645066, 21505338, 22211833, 19825916
- KDR (kinase insert domain receptor): PMID 21382277, 23406195, 23109231, 23683723, 23683723, 21566091
- CD34 (CD34 molecule): PMID 22800538, 22712684, 20077010, 21225175, 23109231, 23260090
- VEGFA (vascular endothelial growth factor A): PMID 20093158, 19683801, 21847007, 23230828, 21631961, 23345978
- BDNF-AS (BDNF antisense RNA): PMID 24459970, 23545152, 21306771, 23487783, 24646140, 20671107
- DYM (dymeclin): PMID 23886898, 22515272, 22014943, 21628951, 23137827, 25020646
- FGG (fibrinogen gamma chain): PMID 25024559, 20036106, 21502573, 20681277, 20709368
- AWAT2 (acyl-CoA wax alcohol acyltransferase 2): PMID 24417686, 24278378, 21046467, 20536358, 21478814, 24309621
- ALB (albumin): PMID 23117533, 24170585, 23279083, 22578449, 23062017, 20576008
- TRAPPC9 (trafficking protein particle complex subunit 9): PMID 22322015, 22808484, 23533017, 22408014, 21853419, 21388634
- PLAU (plasminogen activator, urokinase): PMID 21506686, 20578248, 23239194, 22812257, 22363796, 23259803
- VWF (von Willebrand factor): PMID 19683720, 23788975, 20655891, 22235876, 25073343, 21057705
- VCAM1 (vascular cell adhesion molecule 1): PMID 21741885, 23561646, 19708077, 21599543, 24429403, 23349902
- ANXA2 (annexin A2): PMID 21955246, 21788340, 21768297, 24303899, 22318336, 20425534
- MTR (5-methyltetrahydrofolate-homocysteine methyltransferase): PMID 24740641, 21165693, 20036106, 22079561, 21210072, 23187627
- POTEF (POTE ankyrin domain family member F): PMID 23748051, 19895206, 24651463, 24004625, 20097675, 23173684
- TFF3 (trefoil factor 3): PMID 20709905, 21861087, 22355108, 22422327, 22517894, 22461171
- F2RL1 (F2R like trypsin receptor 1): PMID 23065128, 24862151, 20971733, 22802281, 22318336, 23872307
- SERPINB2 (serpin family B member 2): PMID 20950841, 20460339, 20460339, 19912209, 19912209, 19117964
- CYREN (cell cycle regulator of NHEJ): PMID 19763540, 23437371, 22773396, 22546922, 23493736, 23140128
- P4HB (prolyl 4-hydroxylase subunit beta): PMID 21697043, 20668226, 23276530, 23026660, 21554008, 22653978
- HPD (4-hydroxyphenylpyruvate dioxygenase): PMID 23127416, 21554008, 24002447, 24098662, 20433995, 22185689
- WDTC1 (WD and tetratricopeptide repeats 1): PMID 20683158, 21311321, 20452885, 23667186, 22918489, 22460075
- CD8A (CD8 subunit alpha): PMID 21762279, 20065066, 20876456, 24627253, 22872109
- TFRC (transferrin receptor): PMID 20723169, 23051105, 20008134, 20008134, 19948715, 19948715
- FGA (fibrinogen alpha chain): PMID 24908450, 20806111, 24389539, 22732251, 24048413, 21502573
- RASGRF1 (Ras protein specific guanine nucleotide releasing factor 1): PMID 23861688, 23135872, 24885252, 21104120, 21671960, 23134111
- FGL2 (fibrinogen like 2): PMID 20218879, 24303082, 21469939, 21469939, 22925132, 22925132
- PF4V1 (platelet factor 4 variant 1): PMID 23769097, 23769097, 21740372, 21463605, 21801147, 24727395
- GPX2 (glutathione peroxidase 2): PMID 23720752, 21932842, 23151063, 22437918, 23238100, 23995838
- PRSS3 (serine protease 3): PMID 20610181, 21680799, 22238323, 23999090, 24331944, 22112764
- SLC25A16 (solute carrier family 25 member 16): PMID 21843486, 20381553, 21295089, 21552173, 21251197
- CXXC1 (CXXC finger protein 1): PMID 20022102, 22034398, 24461412, 24134522, 21986450, 20070748
- MMRN1 (multimerin 1): PMID 24916283, 24822210, 24210873, 20940254, 23810080, 21046467
- FGF13 (fibroblast growth factor 13): PMID 22677647, 23446582, 21847007, 21388874, 21388874, 21140191
- SDC1 (syndecan 1): PMID 22138583, 22138583, 22138583, 20438295, 22001909
- MMP13 (matrix metallopeptidase 13): PMID 22480213, 23924293, 24385683, 24385683, 20175118
- DIANPH: PMID 21847522, 21846068, 20971496, 20626618, 22465921, 21628879
- PYCARD (PYD and CARD domain containing): PMID 21360688, 20578248, 20711471, 23345978, 21104120, 19728785
- ITGB2 (integrin subunit beta 2): PMID 23936303, 20823211, 23581432, 23187627, 22262064, 22262064
- EGF (epidermal growth factor): PMID 22268061, 24004354, 24210873, 19720546, 21445654, 20597062
- PRDX2 (peroxiredoxin 2): PMID 22883321, 19541423, 24587389, 23422785, 23791855, 23582113
- HBB (hemoglobin subunit beta): PMID 19834691, 20437795, 20158685, 23691780, 22270404, 22233138
- VIM (vimentin): PMID 21834548, 23748051, 24215408, 24651463, 24642071, 23711220
- TGM4 (transglutaminase 4): PMID 21806028, 22098241, 22804740, 22272319, 22397628, 23305734
- CSPG4 (chondroitin sulfate proteoglycan 4): PMID 21388874, 20725984, 20088686, 19800683, 20799906, 20210585
- RNASEH2A (ribonuclease H2 subunit A): PMID 24124760, 21894146, 24707477, 24707477, 24385683, 22674286
- HK1 (hexokinase 1): PMID 22003219, 20547553, 24996182, 23692437, 23433649
- SOX9 (SRY-box transcription factor 9): PMID 21393811, 23289669, 21262199, 25061479, 20810142, 23924293
- ENO1 (enolase 1): PMID 23906818, 23711220, 22305073, 23481605, 23481605, 24605649
- OPTN (optineurin): PMID 21955246, 23109231, 23234648, 23474677, 22107344, 21232790
- SGCD (sarcoglycan delta): PMID 24638690, 24638442, 24638631, 24638294, 24638482
- MMP14 (matrix metallopeptidase 14): PMID 21752432, 22262018, 22164270, 19815335, 19815335
- HTL (high L-leucine transport): PMID 21186049, 22261575, 22261575, 20869101, 20869101
- CSF3 (colony stimulating factor 3): PMID 22951717, 22880163, 21192837, 24275756, 20712534, 23294128
- MCL1 (MCL1 apoptosis regulator, BCL2 family member): PMID 24554575, 20587142, 23954259, 24279825, 23123162, 22437641
- PRRT2 (proline rich transmembrane protein 2): PMID 19845509, 22541814, 24483773, 24385683, 20175118, 22674286
- MMP2 (matrix metallopeptidase 2): PMID 23345978, 22262018, 22271286, 21610512, 23563849, 23661254
- PGP (phosphoglycolate phosphatase): PMID 19828391, 24140079, 24119011, 23616583, 23145320, 23578769
- CEACAM1 (CEA cell adhesion molecule 1): PMID 22665163, 20088686, 24885252, 21986450, 22961461, 24004625
- EFEMP2 (EGF-like fibulin extracellular matrix protein 2): PMID 21165693, 24278688, 20375621, 23467106, 20002787
- ADAMTS13 (ADAM metallopeptidase with thrombospondin type 1 motif 13): PMID 21057705, 21762465, 21840304, 21845431, 24205317, 24099998
- IL10 (interleukin 10): PMID 21283630, 24972347, 23855408, 23588874, 23588874, 24988481
- DES (desmin): PMID 23227328, 20884418, 23643182, 20542808, 20097675, 23083104
- CXCL1 (C-X-C motif chemokine ligand 1): PMID 22796762, 20110652, 22687405, 21356363, 23051559, 22349424
- IFNG (interferon gamma): PMID 20708258, 24295954, 20036106, 22872109, 23274365
- KRT6B (keratin 6B): PMID 24362889, 20156643, 23122545, 22276426, 20036106, 21897338
- PROCR (protein C receptor): PMID 20156643, 23741007, 24862151, 24175924, 21845431, 24099998
- IGFBP1 (insulin like growth factor binding protein 1): PMID 19619075, 19585592, 19585592, 22095096, 19720546, 19720546
- FLT4 (fms related receptor tyrosine kinase 4): PMID 22071984, 23973613, 22712684, 22982895, 20053441
- OTOR (otoraplin): PMID 22203032, 22516429, 21874797, 24934368, 23999090, 20117201
- MAPK3 (mitogen-activated protein kinase 3): PMID 21262199, 21262199, 22240026, 23437168, 20945119, 20945119
- AURKB (aurora kinase B): PMID 22126345, 20719235, 23197154, 22092846, 20623670, 24421399
- KNG1 (kininogen 1): PMID 22003219, 22055408, 21711238, 20128866, 24996182, 24996182
- F5 (coagulation factor V): PMID 20533258, 20533258, 20410502, 21774968, 24908450, 24908450
- ZNF160 (zinc finger protein 160): PMID 24855058, 22201947, 20796202, 24947525, 23634198, 20089298
- ASPA (aspartoacylase): PMID 22253322, 21918806, 22282163, 22197436, 21247890, 22630814
- PROC (protein C, inactivator of coagulation factors Va and VIIIa): PMID 22498006, 23303819, 24354544, 20375315, 20950666, 20218626
- MMP9 (matrix metallopeptidase 9): PMID 24642807, 24320875, 20799908, 20799908, 22262018, 22271286
- ACE (angiotensin I converting enzyme): PMID 24414940, 24414940, 22314345, 20818980, 21416187, 22552295
- RUNX2 (RUNX family transcription factor 2): PMID 23092860, 24830554, 24830554, 21432782, 23586051, 24257120
- INS (insulin): PMID 22871310, 23578554, 22949028, 21962986, 21899883, 21899883
- ISYNA1 (inositol-3-phosphate synthase 1): PMID 21319325, 21301782, 23324826, 24152103, 21894146, 22981630
- MSC (musculin): PMID 22194749, 21220956, 23643455, 21410311, 22459193, 23661546
- CSN2 (casein beta): PMID 24984527, 22224061, 21078421, 23911872, 20676920, 21961566
- ENG (endoglin): PMID 20077010, 20799906, 24885252, 23292571, 23333548, 22750125
- RHO (rhodopsin): PMID 23660186, 22290070, 20890237, 21861087, 20229103, 22633348
- PLXNA3 (plexin A3): PMID 24112533, 22558345, 22721663, 20810163, 21646780, 21800001
- PPARG (peroxisome proliferator activated receptor gamma): PMID 19953672, 20381861, 20347133, 22536411, 24170585, 24298352
- PITX1 (paired like homeodomain 1): PMID 22398040, 23235487, 23555024, 24749306, 20471669, 24119011
- DDR2 (discoidin domain receptor tyrosine kinase 2): PMID 21764288, 23174899, 22466712, 22940832, 21697043, 24215408
- TLR2 (toll like receptor 2): PMID 19887845, 22723435, 23051559, 22872109, 21169547
- PCNA (proliferating cell nuclear antigen): PMID 22113100, 22953079, 20565787, 21298382, 23892320, 21968964
- ARTN (artemin): PMID 22692999, 21035963, 19818206, 19818206, 24124760
- EGFR (epidermal growth factor receptor): PMID 20725975, 21711235, 24119197, 24385683, 22674286
- PPP1R1C (protein phosphatase 1 regulatory inhibitor subunit 1C): PMID 23427695, 21460741, 22353215, 23098998, 23726093
- CDH5 (cadherin 5): PMID 23333062, 24485793, 22096238, 22489049, 21841063, 21752185
- PLXNA2 (plexin A2): PMID 23595778, 20525979, 24136628, 21199008, 22087102
- ACKR5 (atypical chemokine receptor 5): PMID 21741885, 21806488, 21232790, 22687405, 21072499, 19887845
- CYLD (CYLD lysine 63 deubiquitinase): PMID 23963963, 20378948, 24038753, 23825949, 23825949
- C5AR1 (complement C5a receptor 1): PMID 24134522, 24278688, 22802338, 20128866, 22037793, 21804193
- SERPINF2 (serpin family F member 2): PMID 24034420, 19996413, 23228150, 23898467, 24639287
- HMOX1 (heme oxygenase 1): PMID 22541814, 22563168, 20644008, 20644008, 22836558
- F2RL3 (F2R like thrombin or trypsin receptor 3): PMID 21798378, 22541814, 19954432, 20974703, 24385683, 20175118
- IRF6 (interferon regulatory factor 6): PMID 20194819, 25020909, 20025475, 24282521, 20348393, 22707615
- NACC1 (nucleus accumbens associated 1): PMID 20627279, 21236472, 21839493, 23300768, 24759139, 22353215
- MPO (myeloperoxidase): PMID 21276979, 22240493, 24485786, 21740372, 22723891, 24502801
- NGF (nerve growth factor): PMID 24772932, 20465485, 23545152, 20678460, 24627836, 24095255
- ACP2 (acid phosphatase 2, lysosomal): PMID 23230828, 19619075, 21995537, 21233699, 20823455
- ICAM1 (intercellular adhesion molecule 1): PMID 23928509, 21741885, 21806488, 21599543, 23485606, 23581432
- F9 (coagulation factor IX): PMID 20441738, 21932989, 22069059, 22183067, 22001525, 21221717
- MMEL1 (membrane metalloendopeptidase like 1): PMID 21558419, 20655891, 22528325, 21232010, 20363914, 21199094
- PLAT (plasminogen activator, tissue type): PMID 21219580, 20580981, 20653362, 20653362, 22743997, 22128869
- F3 (coagulation factor III, tissue factor): PMID 21131870, 22356719, 20437795, 20950841, 21121686, 23733839
- TGM2 (transglutaminase 2): PMID 23303819, 22630814, 21939789, 23797785, 21969282
- F8 (coagulation factor VIII): PMID 23636463, 24354581, 22201947, 21371192, 20609014, 24258360
- LCN1 (lipocalin 1): PMID 22079133, 24321351, 24321351, 23157065, 20583517
- CPB1 (carboxypeptidase B1): PMID 19117964, 22233480, 21629966, 23457049, 22498006, 24354544
- CASP3 (caspase 3): PMID 22651554, 22359340, 24275756, 21899883, 20708744, 23892320
- LDHA (lactate dehydrogenase A): PMID 21566312, 23504210, 20443805, 22092514, 20430179, 21682679
- IGLL1 (immunoglobulin lambda like polypeptide 1): PMID 24660000, 23377050, 23869939, 23327105, 22762941
- IL6 (interleukin 6): PMID 23643967, 25036138, 20483735, 21982412, 21236445, 23722041
- VTN (vitronectin): PMID 21740377, 22363796, 22103403, 21764994, 21764994, 21976662
- HBA1 (hemoglobin subunit alpha 1): PMID 24485793, 22955563, 18505475, 23109231, 23260090, 23465832
- EPHB2 (EPH receptor B2): PMID 21283630, 22126345, 20483735, 20623670, 22647506, 22674286
- GP6 (glycoprotein VI platelet): PMID 21641410, 21479341, 21479341, 20223370, 20223370, 21322750
- MMP24 (matrix metallopeptidase 24): PMID 20940254, 21130897, 22262018, 23385358, 23104267, 23984070
- TM7SF2 (transmembrane 7 superfamily member 2): PMID 24676392, 24124760, 20945119, 22923022, 22923022
- TNF (tumor necrosis factor): PMID 24624874, 21104120, 23833683, 23833683, 23506546, 22234563
- SERPINA10 (serpin family A member 10): PMID 21691673, 21691673, 21975032, 22424030, 22424030
- CD44 (CD44 molecule (IN blood group)): PMID 21558419, 20799908, 20053441, 23056168, 23137827, 19815335
- TLR4 (toll like receptor 4): PMID 23234648, 24119197, 24119197, 19887845, 22723435, 24867794
